Organism: Homo sapiens
Source: Enrichr
Each entry lists genes read from a pathway figure of a published paper.

IL4, IL10, STAT1, IFNG, TNF (PMC6493882 F2)
LDHA, MPC1, FASN, PDK4, PDK1, PDK3, C2, PDK2 (PMC6496459 F2)
AR, JAG1, LEP, VEGFC, MKI67, VEGFA, DLL4, VEGFB (PMC4101832 F2)
JUN, TRAF6, NLRP3, TRPV1, NEUROD1 (PMC6497837 F1)
IRF1, SOCS1, STAT2, AK2, BAX, IRF9, TYK2, JAK1 (PMC6498051 F7)
GRK3, HDAC2, BAD, BCL2, ENO2, PAK4 (PMC6498733 F1)
CD40, RUNX1, SAG, TNF, TLR4, RUNX3 (PMC7793297 F13)
SMAD3, SMAD2, SMAD4, CDH1, MMP9 (PMC6500875 F3)
SRC, AXL, GPNMB, CX3CR1, ZIC2, IGF1, MTOR, ICAM1 (PMC7582690 F2)
NAMPT, STAT3, NHLH2, SIRT1, CLOCK (PMC6501790 F2)
IL6, FAP, STAT3, IL6R, DMD (PMC6502894 F1)
CREBBP, STAT1, STAT2, IRF3, TRAF3, IRF7, JAK1 (PMC6503643 F4)
CD52, APC, IL6R, CTLA4, MSC, C2 (PMC7773902 F2)
INS2, RHEB, CAD, CALCA, MLST8, DEPTOR, INS, MTOR (PMC4209143 F2)
SRC, SIAH2, TESK1, DYRK1A, FRS2, GRB2, RAF1 (PMC6505497 F4)
HSD3B7, CYP27A1, AKR1D1, AKR1C4, AKR1C6, CYP7A1, CYP8B1 (PMC7385848 F1)
LATS2, YAP1, LATS1, PLK1, TAFAZZIN, MST1, FOXM1 (PMC6505570 F1)
RET, BCR, PDGFRA, FGFR1, JAK2 (PMC6505627 F2)
ATF2, RHEB, MYOT, FOS, BRAF, MTOR (PMC6505634 F3)
STAT3, IFNG, RHO, TGFA, EGFR (PMC3246422 F10)
HNRNPK, G6PD, G6PDX, PRPS1, SRSF3, CIRBP, SIRT1, FOXO1 (PMC5325806 F2)
FCMR, RAG1, JCHAIN, RAG2, FOXO1 (PMC6509151 F4)
ELF2, SELL, BAX, ATF6, SVIP, ATF4 (PMC6509841 F7)
GNAL, TRA, MAZ, EGFR, CLOCK, LAT (PMC6509867 F8)
IRF1, SOCS1, STAT1, MX1, IRF7 (PMC6510893 F5)
LATS2, YAP1, LATS1, TAFAZZIN, MST1 (PMC7378646 F1)
TLR2, TLR1, IK, TRAF6, TLR4 (PMC6512043 F8)
TLR2, MYD88, SYK, CARD9, TRAF6, TLR6, TLR4 (PMC2704234 F3)
SP1, ADAM17, MAML1, HES1, GPR50 (PMC7210388 F8)
EGR1, CREB1, F3, ELK1, EGFR (PMC6514070 F3)
ATG3, ATG10, ATG7, ATG5, ATG12 (PMC6514668 F1)
BMP4, BMPR2, SMAD5, ABCA1, SMAD1, ABCG1 (PMC4013580 F6)
GPR15, PC, APC, PCX, FGFR1, S1PR1, RAC1 (PMC6514922 F1)
APAF1, TRADD, BAX, FADD, BID (PMC3934462 F1)
DIABLO, HTRA2, BCL2, BAX, BID (PMC6515249 F1)
DIABLO, BAX, FADD, STAMBPL1, BID (PMC6515249 F3)
DIABLO, BAD, HTRA2, BAX, FADD, BID (PMC3663908 F1)
BCKDK, FASN, PPM1K, BCAT2, BCAT1 (PMC6516512 F1)
APC, BAD, FAS, BAX, PTEN, TNF (PMC6518034 F2)
SRC, EGF, APC, BAD, PTEN, KRAS, MTOR (PMC6518354 F1)

Collection: PFOCR Pathways 2023
